Organism: Mus musculus
Source: RegNetwork

Targets (12):
Rnd3, Tcf12, Trim27, Prom1, Notch1, Neurog2, Hand1, Smad4, Tcf3, Shh, Gli2, Dll1

Regulator: Ascl1 (achaete-scute family bHLH transcription factor 1)
